Gene list: TST
Organism: Homo sapiens
Source: Harmonizome dataset MSigDB Cancer Gene Co-expression Modules
Set type: co-expressed gene
Association: gene-gene associations by co-expression of genes across collections of microarray samples
Measurement: gene expression by microarray or RNA-seq
thiosulfate sulfurtransferase (rhodanese). This is one of two neighboring genes encoding similar proteins that each contain two rhodanese domains. The encoded protein is localized to the mitochondria and catalyzes the conversion of thiosulfate and cyanide to thiocyanate and sulfite. In addition, the protein interacts with 5S ribosomal RNA and facilitates its import into the mitochondria. Alternative splicing results in multiple transcript variants. [provided by RefSeq, Jul 2012] (NCBI Entrez Gene Database, 7263)
Link: http://www.broadinstitute.org/gsea/msigdb/cards/GNF2_TST

Genes (104):
ABCC6, ACOX2, ADH1C, AGXT, AHSG, AKR7A3, ALDH1L1, ALDH4A1, ALDOB, AMBP, ANG, ANGPTL8, APCS, APOA1, APOC1, APOC2, APOC3, APOC4, ASGR2, ASL, ATF5, C8G, CDHR5, CEBPA, CES1,
CES2, CIDEB, CYP1A2, CYP27A1, CYP2A6, CYP2B6, CYP2C8, CYP2C9, CYP2D6, CYP2E1, CYP4A11, CYP4F11, CYP4F2, DCXR, ECHS1, ETFB, F10, F12, F2, FAH, FTCD, GAMT, GNMT, GSTM1, GSTM2,
GSTZ1, HABP2, HAMP, HGFAC, HMGCL, HMGCS2, HP, HPD, HPN, HPX, HRG, HSD17B6, IGFALS, ITIH1, ITIH3, ITIH4, KHK, LCAT, MAT1A, NNMT, ORM1, ORM2, PCK1, PCK2, PKLR,
PON1, PON3, PROC, PXMP2, QPRT, RARRES2, RBP4, RDH16, SAA4, SARDH, SDS, SERPINA4, SERPINC1, SERPIND1, SERPINF2, SERPING1, SLC22A1, SLC22A7, SLC27A5, SLC38A3, TAT, TFR2, TKFC, TMEM176A, TMEM176B,
TST, UPB1, VTN, ZGPAT
